CCDC124 (Homo sapiens): relations recorded in curated interaction databases

CCDC124 interacts with AATF (BioGRID) [PMID 31363146]; ABCE1 (BioGRID) [PMID 35271311]; ADARB1 (BioGRID) [PMID 24778252]; APEX1 (BioGRID) [PMID 22863883]; ATG13 (BioGRID) [PMID 35271311]; ATG16L1 (BioGRID) [PMID 30196744]; ATG4B (BioGRID) [PMID 35271311]; ATOH1 (BioGRID) [PMID 27542412]; BCAR1 (IntAct) [PMID 28007913]; BCOR (IntAct/BioGRID) [PMID 26496610]; BRD4 (BioGRID) [PMID 31239290]; C7orf50 (BioGRID) [PMID 35271311]; CALCOCO2 (BioGRID) [PMID 33545068]; CALM1 (BioGRID) [PMID 35271311]; CALM2 (BioGRID) [PMID 35271311]; CALM3 (BioGRID) [PMID 35271311]; CAND1 (IntAct/BioGRID) [PMID 21145461]; CANX (IntAct/BioGRID) [PMID 29568061]; CASTOR2 (BioGRID) [PMID 35831314]; CD81 (IntAct) [PMID 26212323]; CFTR (IntAct) [PMID 36012204]; DCAF15 (BioGRID) [PMID 31452512]; DCAF4 (BioGRID) [PMID 37689310]; DCTN1 (IntAct/BioGRID) [PMID 26638075, 34079125]; DLD (IntAct/BioGRID) [PMID 29128334].
CCDC124 interacts with DRG1 (BioGRID) [PMID 35271311]; DYRK1A (BioGRID) [PMID 31024071]; EFTUD2 (BioGRID) [PMID 28515276]; EIF2AK2 (IntAct/BioGRID) [PMID 21903422]; EIF6 (BioGRID) [PMID 34079125]; EMC2 (IntAct/BioGRID) [PMID 26496610]; ESR1 (IntAct/BioGRID) [PMID 31527615]; EWSR1 (BioGRID) [PMID 24999758]; EZR (IntAct/BioGRID) [PMID 29568061, 35831314]; FBL (IntAct/BioGRID) [PMID 29568061]; FGFR4 (IntAct/BioGRID) [PMID 35384245]; FOXA1 (BioGRID) [PMID 30572598]; FZR1 (BioGRID) [PMID 33306668]; G3BP2 (BioGRID) [PMID 35271311]; GLRX3 (BioGRID) [PMID 35831314]; GSK3A (BioGRID) [PMID 36779422]; GSK3B (BioGRID) [PMID 36779422]; H1-1 (IntAct/BioGRID) [PMID 30021884]; H2BC9 (IntAct/BioGRID) [PMID 30021884]; HDLBP (BioGRID) [PMID 36244648]; HEXIM1 (BioGRID) [PMID 29845934]; HEY1 (BioGRID) [PMID 27129302]; HSPA8 (BioGRID) [PMID 32687490]; ILF3 (BioGRID) [PMID 35271311]; IRF2 (IntAct/BioGRID) [PMID 30833792].
CCDC124 interacts with ITFG1 (BioGRID) [PMID 25437307]; LRRC59 (BioGRID) [PMID 34079125]; MAB21L2 (IntAct/BioGRID) [PMID 30833792]; MAP1LC3B (BioGRID) [PMID 33545068]; MAP3K14 (IntAct/BioGRID) [PMID 30833792]; MAPRE1 (BioGRID) [PMID 35271311]; MAPT (IntAct/BioGRID) [PMID 26269332, 35063084]; MEPCE (BioGRID) [PMID 29845934]; METAP2 (BioGRID) [PMID 35271311]; MMGT1 (IntAct/BioGRID) [PMID 26496610]; MYH9 (IntAct/BioGRID) [PMID 30021884]; NAA40 (BioGRID) [PMID 33916271]; NCAPH (BioGRID) [PMID 35271311]; NOP56 (IntAct/BioGRID) [PMID 26496610]; NPM1 (BioGRID) [PMID 35271311]; NTRK1 (BioGRID) [PMID 25921289]; PAK4 (IntAct) [PMID 29100370]; PDZD8 (BioGRID) [PMID 35271311]; PMAIP1 (BioGRID) [PMID 32913203]; PRKRA (BioGRID) [PMID 24778252]; PSPC1 (BioGRID) [PMID 35271311]; RACK1 (BioGRID) [PMID 35271311]; RAF1 (IntAct/BioGRID) [PMID 36244648, 37045861]; RARA (BioGRID) [PMID 35271311]; RBM39 (BioGRID) [PMID 35271311].
CCDC124 interacts with RBM42 (BioGRID) [PMID 35271311]; RBM8A (BioGRID) [PMID 35271311]; RC3H1 (BioGRID) [PMID 26170170]; RPL10 (IntAct/BioGRID) [PMID 26496610]; RPL11 (BioGRID) [PMID 35271311]; RPL19 (BioGRID) [PMID 35271311]; RPL4 (BioGRID) [PMID 35271311]; RPL5 (BioGRID) [PMID 35271311]; RPS11 (BioGRID) [PMID 35271311]; RPS16 (BioGRID) [PMID 35271311]; RPS6KB2 (BioGRID) [PMID 25324306]; RYBP (IntAct) [PMID 34316702]; SEC61B (BioGRID) [PMID 35271311]; SIL1 (BioGRID) [PMID 35831314]; SIRT6 (BioGRID) [PMID 34244565]; SNRNP70 (BioGRID) [PMID 29802200]; SRP19 (BioGRID) [PMID 35271311]; SRP68 (BioGRID) [PMID 35271311]; SRP72 (BioGRID) [PMID 35271311]; SRP9 (BioGRID) [PMID 35271311]; SSB (BioGRID) [PMID 35271311]; SSRP1 (BioGRID) [PMID 35271311]; TBK1 (BioGRID) [PMID 37506885]; TRIM26 (BioGRID) [PMID 33869196]; TRIM67 (BioGRID) [PMID 36215168].
CCDC124 interacts with UBE2O (BioGRID) [PMID 36273042]; USP14 (BioGRID) [PMID 30425250]; VCP (BioGRID) [PMID 29599191]; WWP2 (BioGRID) [PMID 31048545]; XPO1 (BioGRID) [PMID 26673895]; XRCC3 (IntAct/BioGRID) [PMID 26496610]; ZNF346 (BioGRID) [PMID 24778252]; ZRANB1 (BioGRID) [PMID 35944360].